glycogen metabolic process (GO:0005977)
Caenorhabditis elegans, WormEnrichr library GO Biological Process AutoRIF

Set type: genes linked to the term through PubMed papers that mention both

Genes (14):
- C36A4.4 (putative UDP-N-acetylglucosamine pyrophosphorylase)
- daf-16 (Forkhead box protein O)
- daf-2 (Insulin-like receptor subunit beta;Protein kinase domain-containing protein;receptor protein-tyrosine kinase)
- flcn-1 (Folliculin;Folliculin DENN domain-containing protein;UDENN FLCN/SMCR8-type domain-containing protein)
- gfat-2 (glutamine--fructose-6-phosphate transaminase (isomerizing))
- gna-2 (glucosamine-phosphate N-acetyltransferase)
- gpdh-1 (Glycerol-3-phosphate dehydrogenase)
- gpdh-2 (Glycerol-3-phosphate dehydrogenase;putative glycerol-3-phosphate dehydrogenase 2)
- oga-1 (protein O-GlcNAcase)
- ogt-1 (UDP-N-acetylglucosamine--peptide N-acetylglucosaminyltransferase;protein O-GlcNAc transferase)
- skn-1 (BZIP domain-containing protein;Protein skinhead-1)
- tps-2 (Alpha,alpha-trehalose-phosphate synthase;Trehalose-6-phosphate phosphatase C-terminal domain-containing protein)
- tre-1 (Trehalase)
- tre-2 (Trehalase)
